# RP11-649E7.5

Organism: Homo sapiens
Source: miEAA, NPInter precursor

microRNAs (2):
- hsa-mir-191
- hsa-mir-6838
